Organism: Homo sapiens
Source: miEAA, NPInter mature

microRNAs (5):
hsa-miR-135b-5p hsa-miR-139-3p hsa-miR-186-3p hsa-miR-221-3p hsa-miR-582-3p

microRNA set: NONHSAG040266
